Organism: Macaca mulatta
Source: Gene Ontology annotations
Aspect: molecular function
Evidence codes: IBA biological aspect of ancestor; IEA electronic annotation

Genes annotated directly (1):
- IDUA (alpha-L-iduronidase): enables, IBA; IEA

GO term: L-iduronidase activity
Catalysis of the hydrolysis of alpha-L-iduronosidic linkages in dermatan sulfate. Can also hydrolyze alpha-L-iduronosidic linkages in heparan sulfate.
Identifier: GO:0003940
Parent terms: is a hydrolase activity, hydrolyzing O-glycosyl compounds
